Organism: Homo sapiens
Source: miEAA, miRTarBase mature

microRNAs (27):
- hsa-miR-1827
- hsa-miR-186-5p
- hsa-miR-1908-5p
- hsa-miR-2277-5p
- hsa-miR-29b-1-5p
- hsa-miR-3141
- hsa-miR-3153
- hsa-miR-3173-3p
- hsa-miR-3185
- hsa-miR-335-5p
- hsa-miR-4271
- hsa-miR-4695-5p
- hsa-miR-4707-5p
- hsa-miR-4725-3p
- hsa-miR-4755-3p
- hsa-miR-4778-3p
- hsa-miR-583
- hsa-miR-625-5p
- hsa-miR-663a
- hsa-miR-6733-5p
- hsa-miR-6739-5p
- hsa-miR-6780b-5p
- hsa-miR-6787-5p
- hsa-miR-6869-3p
- hsa-miR-6875-3p
- hsa-miR-6891-5p
- hsa-miR-885-3p

microRNA set: JUND
